Gene list: Somatosensory Disorders
Species: Homo sapiens
Database: Harmonizome dataset CTD Gene-Disease Associations
Link: http://ctdbase.org/detail.go?type=disease&acc=MESH:D020886
Set type: disease
Association: gene-disease associations by manual literature curation
Measurement: association by literature curation

Genes (13):
- CSF3 (colony stimulating factor 3)
- TTPA (alpha tocopherol transfer protein)
- ACHE (acetylcholinesterase (Yt blood group))
- CYP3A4 (cytochrome P450 family 3 subfamily A member 4)
- ABCA5 (ATP binding cassette subfamily A member 5)
- CYP1A2 (cytochrome P450 family 1 subfamily A member 2)
- CHRNB2 (cholinergic receptor nicotinic beta 2 subunit)
- CYP2D6 (cytochrome P450 family 2 subfamily D member 6 (gene/pseudogene))
- GRB14 (growth factor receptor bound protein 14)
- GSTP1 (glutathione S-transferase pi 1)
- POMC (proopiomelanocortin)
- CASP3 (caspase 3)
- ABCB1 (ATP binding cassette subfamily B member 1)
